# DLX4 (distal-less homeobox 4)

Organism: Homo sapiens
Source: RegNetwork

Targets (2):
- BRCA1 (BRCA1 DNA repair associated)
- MAGED1 (MAGE family member D1)
